Organism: Mus musculus
Source: MSigDB 2026.2.Mm, GO molecular function

Members (17):
- Atp8a2 (ATPase, aminophospholipid transporter-like, class I, type 8A, member 2)
- Atp10a (ATPase, class V, type 10A)
- Rft1 (RFT1 homolog)
- Atp11c (ATPase, class VI, type 11C)
- Atp8b2 (ATPase, class I, type 8B, member 2)
- Abcb4 (ATP-binding cassette, sub-family B member 4)
- Abca1 (ATP-binding cassette, sub-family A member 1)
- Atp8b1 (ATPase, class I, type 8B, member 1)
- Abcb1b (ATP-binding cassette, sub-family B member 1B)
- Abcg1 (ATP binding cassette subfamily G member 1)
- Abcb1a (ATP-binding cassette, sub-family B member 1A)
- Abca7 (ATP-binding cassette, sub-family A member 7)
- Atp8b3 (ATPase, class I, type 8B, member 3)
- Abca2 (ATP-binding cassette, sub-family A member 2)
- Atp8a1 (ATPase phospholipid transporting 8A1)
- Atp11b (ATPase, class VI, type 11B)
- Atp11a (ATPase, class VI, type 11A)

Gene list: GOMF_FLOPPASE_ACTIVITY
floppase activity
Exact source: GO:0140328
